GO term: positive regulation of miRNA-mediated gene silencing
Species: Homo sapiens
Database: Gene Ontology annotations
Description: A process that activates or increases the frequency, rate or extent of gene silencing by a microRNA (miRNA).
Identifier: GO:2000637
Synonyms: positive regulation of gene silencing by miRNA; positive regulation of microRNA-mediated gene silencing
Parent terms: is a regulation of miRNA-mediated gene silencing; is a positive regulation of post-transcriptional gene silencing by RNA
Regulates: positively regulates miRNA-mediated post-transcriptional gene silencing
Child terms with annotated genes: positive regulation of miRNA processing (5)
Aspect: biological process
Evidence codes: IDA direct assay; IEA electronic annotation; IGI genetic interaction; IMP mutant phenotype

Genes annotated directly (6):
- FMR1 (fragile X messenger ribonucleoprotein 1): involved in, IDA PMID:17057366
- FXR1 (FMR1 autosomal homolog 1): involved in, IDA PMID:17057366
- PUM1 (pumilio RNA binding family member 1): involved in, IDA PMID:20818387; IDA PMID:22345517; IEA
- PUM2 (pumilio RNA binding family member 2): involved in, IMP PMID:22345517; IEA
- TIAL1 (TIA1 cytotoxic granule associated RNA binding protein like 1): involved in, IGI with FB:FBgn0005649 PMID:33203680
- ZFP36 (ZFP36 zinc finger CCCH-type): involved in, IMP PMID:15766526

Further genes annotated to more specific terms (5):
BMP4, DGCR8, RIPK1, TGFB1, TRUB1
